Compounds and their targets, DGIdb
Organism: Homo sapiens

COMPOUND 7D [PMID: 29672049]: FLT3 (inhibitor; GuideToPharmacology)
COMPOUND 34F [PMID: 37535845]: FLT3 (inhibitor; GuideToPharmacology)
TTT-3002: FLT3 (inhibitor; GuideToPharmacology); LRRK2 (inhibitor; GuideToPharmacology)
FLT-3 INHIBITOR II: FLT3 (inhibitor; GuideToPharmacology); PDGFRB (inhibitor; GuideToPharmacology)
TUSPETINIB: FLT3 (inhibitor; GuideToPharmacology, JAX-CKB)
FLT-3 INHIBITOR: FLT3 (inhibitor; GuideToPharmacology, JAX-CKB)
VEGFD: FLT4 (GuideToPharmacology)
VEGFC: FLT4 (GuideToPharmacology); KDR (GuideToPharmacology)
VEGFR3 Monoclonal Antibody: FLT4 (TTD)
Pyrimidine derivative 15: FLT4 (TTD)
TABERMINOGENE VADENOVEC: FLT4 (TTD, TdgClinicalTrial); FLT1 (TdgClinicalTrial); KDR (TdgClinicalTrial)
CEP-7055: FLT4 (inhibitor; ChEMBL); FLT1 (inhibitor; ChEMBL); KDR (inhibitor; ChEMBL)
IMC-3C5: FLT4 (inhibitor; ChEMBL, TTD, TdgClinicalTrial)
COMPOUND 38K [PMID: 34351741]: FLT4 (inhibitor; GuideToPharmacology)
olanzapine 10-n-glucuronide: FMO3 (PharmGKB)
ITOPRIDE: FMO3 (PharmGKB); DRD2 (inhibitor; ChEMBL, TdgClinicalTrial); ACHE (inhibitor; ChEMBL, TdgClinicalTrial)
DAROMUN: FN1 (CIViC)
ONFEKAFUSP ALFA: FN1 (TTD)
1311-L19SIP: FN1 (antibody; TALC)
L19IL2: FN1 (binder; CIViC, ChEMBL)
MU-BC-1: FN1 (binder; ChEMBL)
L19TNFA: FN1 (binder; ChEMBL)
RADRETUMAB: FN1 (binder; ChEMBL)
AS-1409: FN1 (binder; ChEMBL)
L19SIP 131I: FN1 (other/unknown; ChEMBL)
CP-609,754: FNTA (TdgClinicalTrial); FNTB (TdgClinicalTrial)
LB42908: FNTB (inhibitor; GuideToPharmacology)
L-739,750: FNTB (inhibitor; GuideToPharmacology)
BMS-214662: FNTB (inhibitor; GuideToPharmacology)
FTI 276: FNTB (inhibitor; GuideToPharmacology); VDR (DTC)
PSMA PEPTIDE: FOLH1 (NCI)
CAPROMAB: FOLH1 (TEND, TTD, TdgClinicalTrial); KLK3 (binder; ChEMBL)
J 591 Lu-177: FOLH1 (TTD)
AUTOLOGOUS PSMA-4SCAR-EXPRESSING T-CELLS 4SCAR-PSMA: FOLH1 (TTD)
PSMA-VRP: FOLH1 (TTD)
TECHNETIUM TC 99M TROFOLASTAT: FOLH1 (TTD)
PSMA-targeted tubulysin B conjugates: FOLH1 (TTD)
99mTc-MIP-1405: FOLH1 (TTD)
MLN-591RL: FOLH1 (TTD)
PSMA subunit vaccine: FOLH1 (TTD)
